P-TEFb complex
Sus scrofa, Gene Ontology annotations

A dimeric positive transcription elongation factor complex b that comprises a cyclin-dependent kinase containing the catalytic subunit, Cdk9, and a regulatory subunit, cyclin T.

Identifier: GO:0070691
Parent terms: is a cyclin/CDK positive transcription elongation factor complex
Aspect: cellular component
Evidence codes: IEA electronic annotation

Genes annotated directly (1):
- CCNT1 (cyclin T1): part of, IEA
